Gene list: GOBP_REGULATION_OF_AMPA_RECEPTOR_ACTIVITY
Species: Mus musculus
Database: MSigDB 2026.2.Mm, GO biological process
Description: regulation of AMPA receptor activity
Exact source: GO:2000311

Members (35):
Arc Psmc6 Psmd13 Psmc4 Psmc2 Psmd7 Cacng5 Psmd3 Cnih2 Reln Psmd1 Cacng2 Shisa9 Cnih3 Nlgn3 Grip1 Psmd8 Cacng8 Mink1 Gsg1l Psmc5 Lgi1 Cacng4 Psmd11 Cacng7
Psmc3 Cacng3 Uchl5 Prrt1 Adam22 Psmc1 Psmd2 Adrm1 Psmd14 Psmd12
